# Stomach_Hofsli05_12genes

Organism: Homo sapiens
Source: GeneSigDB
Tissue: Stomach
Study organism: Human
Platform: Custom cDNA Array
Source paper: PMID 15846300, Table31

Table 3. Genes significantlya regulated by all growth factors a Genes significantly (P<0.05) down- or upregulated by gastrin  HGF  EGF and PACAP using the first step of the two-step procedure outlined in the Materials and Methods section. b GenBank accession number. The gastrin data are based on samples from two biological experiments  of which one sample was hybridised once  and the other twice. The HGF data are based on samples from two biological experiments  which both were hybridised twice.

Genes (11):
ATF4 CCR1 CDH11 EDN1 EGR3 IL2RB LAMA5 PCCA PFKM PIM1 PPIG
